Gene set: ZNF707 human tf ARCHS4 coexpression
Species: Homo sapiens
Database: Enrichr library ARCHS4 TFs Coexp
Set type: genes whose expression correlates most with the named gene across public RNA-seq samples
Resource: http://amp.pharm.mssm.edu/archs4

Genes (299):
ABCB9, AC005154.7, AC006509.7, AC006539.2, AC007347.1, AC008280.1, AC008914.1, AC010468.1, AC013262.1, AC016753.1, AC063976.7, AC097713.5, AC103563.4, AC107982.4, ADAT3, AL354828.2, AMHR2, AMMECR1L, ANKRD13D, ANKS3, APBA3, APOBEC3D, APOL2, ARL14EP, ASPSCR1,
ATAD3B, ATF4P1, ATF4P2, ATXN7L2, BCL2L15, BRDT, BTBD7P1, BTG1P1, BTNL2, C2CD4D, C2orf92, CABP4, CATSPERB, CCDC142, CDC14A, CFAP97D1, CGAS, CH17-262O2.2, CHCHD2P8, CICP27, CLCNKA, CLEC18A, CLEC18B, CLK3, CLN3,
CNR2, CTB-159G17.3, CTB-25J19.1, CTC-428G20.1, CTC-451P13.1, CTC-484M2.1, CTD-2302E22.1, CTD-2521M24.4, CYB561A3, DALRD3, DDX20, DDX28, DGKQ, DHX40, DMWD, DUXA, EEF1A1P17, EGLN2, ELOCP2, ETNK2, FADS3, FBLN7, FBXL12, FRMPD1, GGA2,
GPR152, GTF2IP13, GUCY1B2, GZMM, HCAR1, HEBP2, HMGB1P1, HMGB1P44, HMGN1P14, HNRNPA1P40, HNRNPCL2, HNRNPCL4, HOXA5, IL23R, INHA, KIAA1210, KIF6, KLF17, KLHDC4, KRI1, LILRA3, LIME1, LIMS2, LPAL2, LPIN3,
LRRC74B, LRTM1, LYPD4, MAP1S, MBD3L2, MIXL1, MTATP6P2, MTCO1P22, MTCO2P22, MTCYBP18, MTCYBP19, MTCYBP7, MTND2P16, MTND3P25, MTND4LP5, MTND4P24, MTND4P26, MTRNR2L5, NAA16, NACA3P, NCOA1, NEK8, NFKBIB, NME2P1, NOG,
P2RY12, PCDHB1, PDCD5P2, PDE11A, PDK3, PEX16, PGAM1P2, PGBD4P1, PHB1P11, PIDD1, POLM, PPP1R13L, PRAMEF12, PRAMEF14, PRAMEF15, PRAMEF18, PRAMEF19, PRAMEF25, PRAMEF26, PRAMEF4, PRAMEF5, PRAMEF6, PRAMEF9, PROSER3, PRSS40A,
PRSS53, PSME2P2, PSMG4, PTCD2, PTGR3, PTMAP3, RAB40C, RAD9B, RFX1, RNF122, RP1-130H16.18, RP1-292B18.1, RP11-118H4.1, RP11-140L24.3, RP11-147K6.1, RP11-154D6.2, RP11-175B9.3, RP11-190C22.1, RP11-192C21.1, RP11-192H23.4, RP11-24B13.2, RP11-264F23.1, RP11-267J23.4, RP11-270C12.3, RP11-318C24.1,
RP11-350O14.18, RP11-356M20.2, RP11-364B6.2, RP11-365H23.1, RP11-392E22.5, RP11-392E22.9, RP11-432M8.17, RP11-454H13.1, RP11-462L8.2, RP11-473P24.2, RP11-47I22.4, RP11-484L7.1, RP11-4M23.4, RP11-534L6.3, RP11-536P16.2, RP11-550C4.4, RP11-554D14.4, RP11-564A8.4, RP11-583F2.1, RP11-587D21.1, RP11-621K7.1, RP11-627K11.1, RP11-69H7.2, RP11-705C15.2, RP11-77K12.1,
RP11-79E3.1, RP11-889L3.1, RP11-88I21.1, RP11-925D8.1, RP11-93O17.2, RP13-93L13.2, RP3-455H14.1, RP3-476K8.4, RP3-499B10.3, RP4-583P15.14, RP5-837I24.1, RP5-928E24.4, RPL12P43, RPL13AP20, RPL13AP25, RPL17P44, RPL23AP29, RPL23AP37, RPL23AP43, RPL23AP48, RPL23AP57, RPL23AP59, RPL23AP8, RPL24P2, RPL24P7,
RPL27AP5, RPL29P2, RPL32P34, RPL34P18, RPL36AP21, RPL36AP26, RPL36AP45, RPL36AP48, RPL5P1, RPL7AP2, RPL7P32, RPS12P21, RPS28P7, RPS2P55, RPS2P6, RPS3AP25, RPS3AP26, RPS3AP47, RPS3AP5, RPS3P7, RPS4XP23, RPSAP10, RXRB, SASH3, SCLY,
SELPLG, SERPINA5, SHOX, SLC22A9, SLC25A45, SLC38A10, SLC60A2P1, SLC8B1, SMPD2, SNAI1P1, SPACDR, SPATA17, SPATA4, SPMIP9, SUSD3, TBC1D10A, TFAP4, TMED1, TOE1, TPRX1, TPRX2, TPT1P3, TRAPPC2B, TRIM38, TRIM41,
TSC2, TSEN54, TSLIG3C, UBBP3, USP6NL, VPREB1, VPS11, VRK3, WDR45, Z97634.3, ZBTB49, ZC3H11D, ZIM3, ZNF280A, ZNF333, ZNF444, ZNF688, ZNF70, ZNF735, ZNF785, ZPBP, ZSCAN4, ZSCAN5B, ZYG11A
